GO term: N-acetyllactosaminide beta-1,6-N-acetylglucosaminyltransferase activity
Species: Bos taurus
Database: Gene Ontology annotations
Description: Catalysis of the reaction: a beta-D-galactosyl-1,4-N-acetyl-beta-D-glucosaminyl derivative + UDP-N-acetyl-alpha-D-glucosamine = an N-acetyl-beta-D-glucosaminyl-1,6-beta-D-galactosyl-1,4-N-acetyl-beta-D-glucosaminyl derivative + UDP + H+.
Identifier: GO:0008109
Parent terms: is a acetylglucosaminyltransferase activity
Aspect: molecular function
Evidence codes: IEA electronic annotation

Genes annotated directly (2):
- GCNT2 (glucosaminyl (N-acetyl) transferase 2): enables, IEA
- GCNT3 (glucosaminyl (N-acetyl) transferase 3, mucin type): enables, IEA
